Organism: Homo sapiens
Source: Rat Genome Database disease ontology annotations
Evidence codes: IAGP association of genotype and phenotype

Genes annotated directly (1):
- ZRSR2 (zinc finger CCCH-type, RNA binding motif and serine/arginine rich 2): IAGP from ClinVar; IAGP from OMIM; IAGP from ClinVar PMID:25679214

Disease: Orofaciodigital Syndrome XXI
An X-linked recessive disorder characterized by oral, facial, and digital anomalies, in association with hypoplasia or aplasia of the pituitary gland and resulting hormone deficiencies, caused by mutation in the ZRSR2 gene on chromosome Xp22.
Identifier: DOID:9009248
Synonyms: OFD21
Parent terms: is a orofaciodigital syndrome
